Organism: Macaca mulatta
Source: Gene Ontology annotations
Aspect: biological process
Evidence codes: IEA electronic annotation

Genes annotated directly (1):
- CD63 (CD63 molecule): involved in, IEA

Further genes annotated to more specific terms (9):
ANKRD27, AP1G1, AP1M1, AP3D1, BLOC1S3, BLOC1S6, OCA2, RAB32, RAB38

GO term: pigment granule maturation
Steps required to form a membrane-bounded organelle into a pigment granule containing pigment. Maturation is a developmental process, independent of morphogenetic (shape) change, that is required for a cell or structure to attain its fully functional state.
Identifier: GO:0048757
Parent terms: is a developmental maturation; is a cellular pigment accumulation; part of pigment cell differentiation
Child terms with annotated genes: endosome to pigment granule transport (10)
